Organism: Mus musculus
Source: TISSUES (Jensen lab), knowledge channel; confidence from 1 to 5
Aspect: BrendaTissueOBO

Genes annotated directly (3):
- Adam15 (ADAM metallopeptidase domain 15): confidence 4, UniProtKB-RC
- Tfrc (transferrin receptor): confidence 4, UniProtKB-RC
- Kmt2c (lysine (K)-specific methyltransferase 2C): confidence 4, UniProtKB-RC

Term: myeloma cell
A primary tumor cell of the bone marrow.
Identifier: BTO:0000898
Parent terms: is a bone marrow cancer cell
